Organism: Drosophila melanogaster
Source: Gene Ontology annotations
Aspect: biological process
Evidence codes: IMP mutant phenotype

Genes annotated directly (3):
- Col4a1 (Collagen type IV alpha 1): involved in, IMP PMID:26363084
- lin-28 (lin-28): involved in, IMP PMID:29212015
- Fmr1 (Fragile X messenger ribonucleoprotein 1): involved in, IMP PMID:29212015

GO term: post-embryonic digestive tract morphogenesis
The process, occurring during the post-embryonic phase, by which the anatomical structures of the digestive tract are generated and organized. The digestive tract is the anatomical structure through which food passes and is processed.
Identifier: GO:0048621
Parent terms: is a post-embryonic animal morphogenesis; part of digestive tract morphogenesis
